# PD084424

Organism: Homo sapiens
Source: Probes & Drugs

Targets (4):
- KDR (kinase insert domain receptor): biochemical pActivity 8.52
- MET (MET proto-oncogene, receptor tyrosine kinase): biochemical pActivity 5.96
- LCK (LCK proto-oncogene, Src family tyrosine kinase): biochemical pActivity 7.05
- TEK (TEK receptor tyrosine kinase): biochemical pActivity 5.82
